# Murray Valley encephalitis virus prodexcised_polyprotein 1..793

Organism: Homo sapiens
Source: Enrichr library Virus-Host PPI P-HIPSTer 2020
Set type: human proteins that interact, or are predicted to interact, with a virus or viral protein
Resource: http://phipster.org/

Genes (106):
HSPA8, EP300, ARF6, IGSF9, PSMD4, GPA33, CUL3, YWHAZ, TRIB3, BIRC2, ESR1, STAT1, PIK3R1, DST, ARRB2, THY1, ILK, TP53, CD4, CD8B, BRCA1, EZR, HAPLN2, GRK2, CSNK2A1,
PSME3, ING2, ARHGEF4, ANKRD28, GRB2, VCAM1, FKBPL, CDK2, PFAS, PSMD1, TAP1, CD7, CDKN2A, LILRB2, ITGB4, NFKB1, YWHAH, ANXA11, APP, CD101, CD79A, VARS1, H2BC21, GIT2, NFKBIA,
PLEC, SIRPA, SFN, FN1, PSME1, VPREB3, IGSF8, BIRC3, TRIM28, ATM, GRIN3A, HSPA4, CUL1, SRC, ANXA2, STAT3, TNFRSF1A, NPM1, SNX6, HSP90AA1, PTPRD, PTK2, OGT, YWHAG, B2M,
SMAD3, CTNNB1, PSME2, HSP90AB1, YWHAB, RPL13, CD8A, RABEP1, MSN, CD244, YWHAQ, ITGA4, ANXA7, EGFR, KIR3DS1, BAG3, NCOR1, SNX1, VSTM2B, TRGV3, CTLA4, SIRPB2, NOTCH1, HSPA5, TTN,
TLN1, SIRPB1, GSK3B, YWHAE, LILRB1, PSMD12
